GO term: L-ornithine transmembrane transport
Species: Rattus norvegicus
Database: Gene Ontology annotations
Description: The directed movement of L-ornithine across a membrane.
Identifier: GO:1903352
Parent terms: is a ornithine transport; is a L-alpha-amino acid transmembrane transport
Child terms with annotated genes: L-ornithine import across plasma membrane (2); mitochondrial L-ornithine transmembrane transport (4)
Aspect: biological process
Evidence codes: IBA biological aspect of ancestor; IEA electronic annotation; ISO sequence orthology; ISS sequence or structural similarity

Genes annotated directly (3):
- Slc25a2 (solute carrier family 25 member 2): involved in, IEA; ISO
- Slc7a1 (solute carrier family 7 member 1): involved in, ISS; IBA; ISO
- Slc7a2 (solute carrier family 7 member 2): acts upstream of or within, ISO | involved in, IBA

Further genes annotated to more specific terms (4):
- Taf7 (TATA-box binding protein associated factor 7)
- Slc25a29 (solute carrier family 25 member 29)
- Slc7a3 (solute carrier family 7 member 3)
- Slc25a15 (solute carrier family 25 member 15)
